KLRC4
Homo sapiens, miEAA, miRTarBase mature

microRNAs (5):
hsa-miR-570-3p, hsa-miR-26b-5p, hsa-miR-181a-5p, hsa-miR-302a-5p, hsa-miR-335-5p
